# I2L(WBbt:0004744)

Organism: Caenorhabditis elegans
Source: WormEnrichr library Anatomic Associations WormBase 2018
Set type: genes associated with an anatomical structure

Genes (18):
eat-4, rig-5, ser-7, ceh-34, flp-15, gur-3, prdx-2, ntr-1, nlp-3, nlp-8, rig-1, pnc-1, dop-4, srab-4, unc-103, ric-19, alr-1, unc-47
